Gene set: 16007138-Table3b
Species: Homo sapiens
Database: Harmonizome dataset GeneSigDB Published Gene Signatures
Study: PMID:16007138
Link: http://genesigdb.org/genesigdb/signaturedetail.jsp?signatureId=16007138-Table3b
Set type: PubMedID
Association: gene-PubMedID associations by PubMedID of publication reporting gene signature
Measurement: association by data aggregation

Genes (13):
AKT2, ARF4, ASH1L, BAZ2B, CEP135, DECR1, GPHN, KMT2C, PPP1R8, PUM2, SOS1, SPCS1, USP24
